UC-8 iModulon
Vibrio natriegens ATCC 14048, iModulonDB, dataset precise104

Function: Unknown
Category: Uncharacterized
Method: independent component analysis of an RNA expression compendium
Expression variance explained: 0.55%

Member genes:
- PN96_RS13625: Bcr/CflA family multidrug efflux MFS transporter [Amino acid transport and metabolism]
